Dpr-interacting proteins (DIP)
Drosophila melanogaster, FlyBase gene groups

Identifier: FBgg0000530
Parent terms: subgroup of Wirins (WRN)

Members (11):
DIP-kappa DIP-eta DIP-delta DIP-epsilon DIP-theta DIP-alpha DIP-beta DIP-lambda DIP-iota DIP-gamma DIP-zeta
